HOXC12 (homeobox C12)
Homo sapiens, ChEA3 tissue library, colon

Content: genes co-expressed with the factor in samples of this tissue

Co-expressed genes (300):
BARHL2, GTF2IP6, EPHA8, KCNH7, TMEM183AP1, RP11-17M15.4, CTAG2, HOXC11, NF1P7, RP11-810K23.10, SYT9, RP11-810K23.7, RP11-536C10.20, LRATD2, MED15P1, WIF1, KRT37, RP11-1021O19.2, AL022345.7, LRRC63, LA16C-60G3.8, RIMS4, OR2H5P, NXPH1, RP11-501C14.7,
KNOP1P3, RP11-810K23.9, SMR3B, KRTAP19-3, NF1P4, SLAIN1, GAPDHP22, AC003958.1, KRT41P, ELAVL2, DSG1, MANSC4, MAGEA6, RPL13AP, COL26A1, GLP1R, FNDC3CP, TMX4, LRRN3, TUB, LIX1, MTCO2P16, RP11-536C10.9, MTATP6P16, OR2H2,
RBM11, MAGEA13P, ADCY1, C1orf105, FAM81A, TENM2, RPS15AP36, CTC-412M14.6, CTC-235G5.2, DPY19L2P5, LIMS1, AC017079.3, AC073415.2, COX7A2P1, MAGEA12, FXYD6P2, ENSA, OR7M1P, IFIT1P1, ST6GALNAC4P1, GPC4, ANP32E, FREM2, PPM1E, STXBP1,
HSD3BP1, HDGFL1, HNRNPA1, DLX1, AK4P5, SCML2, FOXG1, NUDT11, RP1-149A16.16, BNIP3P17, VAX1, RPLP0P1, RP11-496I2.7, PODXL2, RP11-536C10.15, CTD-2008P7.5, LA16C-4G1.4, HDC, RP11-703I16.2, AMER1, AK4P3, ILDR2, HOXC13, RP11-38J22.2, SLC25A24P2,
CYP4F27P, VN1R71P, AL022345.10, TUBB8P4, LA16C-60G3.5, RP11-168A11.4, CDX2, AC005682.6, TFAP2B, LOC102724560, RP11-258C19.4, RP11-536C10.5, RP11-325P15.1, RP11-326L17.1, STK38L, RPL23AP76, SNAP25, DBIP2, WDR38, ELOVL2, RPRM, FAM47DP, NF1P6, DNM1P49, NANOGNBP3,
ATPAF1, RP11-576C12.1, RP11-146E13.5, SPACA1, PHB1P5, PRPF3, CSAG4, RP11-536C10.10, HAO2, RP5-874C20.7, PLAAT1, CU104787.1, RADX, CHML, AC017104.4, LDHA, RP11-580J4.1, DSPP, NPVF, RPS11P1, SOX14, KRTAP19-5, SNX18P2, SV2A, SSTR4,
ALX1, VN1R108P, HS6ST2, LINC01556, UBXN7, SLC7A2, AC114776.1, MAP7D2, CTB-161M19.1, SLC1A3, RUMY4, CTC-471J1.10, FTLP12, PRMT6, UBE2U, RP4-597N16.1, RP11-50D9.4, IGLVIVOR22-1, OR4N1P, GYS2, PHB1P6, AC171558.1, RP11-241F15.10, PCNPP1, AC004383.3,
MZT1, HERC2P11, GLDC, KLHL13, RP11-131M6.1, LMX1A, RPL12P30, GOLPH3L, GPR179, RP11-115N12.1, EEF1A1P39, TARS2, IRX5, RP11-296E7.1, SUV39H1, KRT32, ESD, PLAG1, ATP11C, CSAG1, PPP3R1, BSNDP2, MREGP1, AP001331.1, KRT38,
RAB38, RP11-447H19.2, GINS1, CT55, RP11-496I2.4, KPNA3, LDHB, RP11-294C11.3, TET1, AC073850.6, AC021106.1, GRB14, SLC25A6P5, ASPNAT, LA16C-60G3.6, KRT35, SOX5, RP11-166N6.1, SLCO5A1, SPIN4, NUP58P1, DACH2, RP11-263C24.3, CT45A11P, AR,
H4C10P, RP5-935K16.2, CLCP2, AC243790.1, GNL3LP1, CENPL, RP11-370I10.4, CAVIN4, GXYLT1, MCF2, PYDC2, UQCRHP4, BLMH, RP11-565J7.1, RP11-51F16.9, MED15P6, EFHD1, EPB41, CNTF, NODAL, NUDT5, RP11-216L13.21, CTD-2008P7.6, SMC1A, IGF2BP1,
BAGE5, FAM171B, RP11-703I16.3, FNDC8, MZT1P2, GABRA2, RP11-427P5.3, RFC3, UCHL1, RP11-573D15.1, STK26, CHST10, TRIM9, MATR3, MAGEB6, HCRTR2, BORA, NRG4, RP4-714D9.4, KRT39, XPOT, RP11-20I23.1, RBM8A, ADAD1, RRH,
DCAF4L1, TRPC3, BARX1, METTL9, RP11-1281K21.3, RP11-290L7.3, NDUFB1P2, RP11-243J16.8, TOMM20, NPIPA2, HUS1B, PHF6, E2F7, PKIA, BSNDP1, PSKH2, CS, MAPRE1, TPX2, AP002414.1, MAGEA3, ODAD4, PHGDH, TMEM97, HPRT1
